# L-valine:2-oxoglutarate transaminase activity

Organism: Aspergillus nidulans FGSC A4
Source: Gene Ontology annotations
Aspect: molecular function
Evidence codes: IBA biological aspect of ancestor; IEA electronic annotation

Catalysis of the reaction: L-valine + 2-oxoglutarate = 3-methyl-2-oxobutanoate + L-glutamate.

Genes annotated directly (3):
- ANIA_07878 (uncharacterized protein): enables, IBA
- ANIA_05957 (branched-chain amino acid aminotransferase, cytosolic): enables, IBA; IEA
- ANIA_04323 (branched-chain amino acid aminotransferase, cytosolic): enables, IBA; IEA

Identifier: GO:0052655
Synonyms: L-valine aminotransferase activity; L-valine-2-oxoglutarate transaminase activity
Parent terms: is a branched-chain-amino-acid:2-oxoglutarate transaminase activity
